Transcription factor: Stat1 (signal transducer and activator of transcription 1)
Species: Mus musculus
Database: DoRothEA
Confidence scale: A (highest, curated) to E (lowest, predicted from motifs or co-expression)

Confidence A, negative mode of regulation (15):
Agfg2, Cdc7, Fcgrt, Fgfr3, Hcfc1, Hsp90aa1, Ifnb1, Ifng, Il6, Mmp13, Mmp9, Naa35, Nr1h4, Prkce, Zfp367

Confidence A, positive mode of regulation (215):
Rev3l, Il17d, Igf1, Crem, Il12a, Oas1b, Oas1h, Ido1, Bax, Ccnd3, Met, Csf1, Il1r1, Zfp251, Hmox1, Ccnd2, Ifnlr1, Plau, Wars1, Gstk1, Ciita, Mcl1, Vip, Zc3hav1, H2-Q5,
Zfp612, Irf8, Col1a2, Muc4, Atg4c, S100a10, Irf9, Socs3, Snrnp27, Zfp128, Mat2a, Zfp961, Zfp879, Vegfa, Egfr, Sema4b, Th, Upp1, Tff1, Ccr5, Ddx50, Aim2, Mx2, Ppara, Pim1,
Tnfsf11, Krt17, Ctsb, Il1b, Vegfc, Ppip5k2, Zfy1, Plscr2, Pttg1ip, Socs5, Fas, Cxcl10, Jun, Icam1, Oas1f, Ly96, Mvp, Zfp169, Zfp61, Ccl2, Fgf2, Fos, Edem2, Oas1a, Zfp282,
Socs1, Plscr1, Gls, Oas1e, Tbx21, Hspb1, Zfp13, Oprm1, Junb, Bcl2, Zfp786, Oas1c, Prf1, Il2ra, Cdkn1a, Stat3, Oas2, Tlr3, A2m, Ifi35, Vegfd, Zfp746, Fbxo5, Cish, Aox1,
App, Igflr1, Zfp9, Zfp30, Ripk1, Plscr1l1, Eif2ak3, Socs7, H2-Eb2, Il10, Socs2, Socs4, Irf2, Dimt1, Oas1d, Pml, B3gat3, Trim25, Jak2, Smarca4, Ptgs2, Rnf213, Ifit3b, Zfp398, Irf1,
Gck, Ptgfr, Myc, Med16, Tnfsf13b, Nos2, Il18bp, Sbno2, Esr1, Myd88, Pros1, Cd86, Psmb9, Elf5, Cftr, Lap3, Igfbp3, Foxp3, Zfp112, Scarb1, Il12rb1, H2-DMb2, Irf7, Cyp19a1, Ears2,
Parp14, Gata3, Il12rb2, Fcgr4, Ubr1, Zfp777, Egln3, Dclre1c, Mtmr9, Greb1, Oas3, H2-DMa, Il12b, Kif2a, Stat2, Oas1g, Socs6, Bcl6, Col1a1, Zfp12, Isg15, H2-T13, Isg20, Edn1, Bst2,
Trp53, Ccr1, Rbak, Ifit3, Ino80, Il6st, Man1a, Cd274, Adar, Mx1, Zfp689, Eif2ak1, Apoe, Eif2ak2, Brd8dc, Elp3, Cxcl9, Cd40, Zfp1, Cebpe, Oasl1, Hdac7, Ccr1l1, Zfp655, Zfp354a,
Cx3cl1, Timp1, Slc2a2, Muc1, Nmi, Ccnd1, Vps33b, Tap1, Brd8, Esr2, H2-DMb1, Duox2, Tnfrsf8, Zfy2, Pwp2
